Organism: Gallus gallus
Source: miEAA, miRBase Seed family mature

microRNAs (1):
- gga-miR-1791-3p

microRNA set: CGAUGUG
